Organism: Rattus norvegicus
Source: Gene Ontology annotations
Aspect: biological process
Evidence codes: IEA electronic annotation

Genes annotated directly (1):
- Mocos (molybdenum cofactor sulfurase): involved in, IEA

Further genes annotated to more specific terms (5):
Gphn, Mocs1, Mocs2, Mocs3, Nfs1

GO term: molybdopterin cofactor metabolic process
The chemical reactions and pathways involving the molybdopterin cofactor (Moco), essential for the catalytic activity of some enzymes, e.g. sulfite oxidase, xanthine dehydrogenase, and aldehyde oxidase. The cofactor consists of a mononuclear molybdenum (Mo-molybdopterin) or tungsten ion (W-molybdopterin) coordinated by one or two molybdopterin ligands.
Identifier: GO:0043545
Synonyms: Moco metabolic process; Moco metabolism; molybdopterin cofactor metabolism
Parent terms: is a organophosphate metabolic process; is a prosthetic group metabolic process
Child terms with annotated genes: Mo-molybdopterin cofactor metabolic process (6); molybdopterin cofactor biosynthetic process (6)
